Disease: maturity-onset diabetes of the young type 7
Species: Xenopus laevis
Database: Alliance of Genome Resources disease annotations
Description: A maturity-onset diabetes of the young that has material basis in heterozygous mutation in the KLF11 gene on chromosome 2p25.
Identifier: DOID:0111106
Synonyms: MODY7
Parent terms: is a maturity-onset diabetes of the young
Evidence codes: IEA electronic annotation

Associated genes (2):
- klf11.S (KLF transcription factor 11 S homeolog): implicated via orthology, IEA based on KLF11 (Hsa)
- klf11.L (KLF transcription factor 11 L homeolog): implicated via orthology, IEA based on KLF11 (Hsa)
